# DNA replication initiation

Organism: Mus musculus
Source: Gene Ontology annotations
Aspect: biological process
Evidence codes: IBA biological aspect of ancestor; IDA direct assay; IEA electronic annotation; IMP mutant phenotype; ISO sequence orthology; ISS sequence or structural similarity; TAS traceable author statement

The process in which DNA-dependent DNA replication is started; it begins when specific sequences, known as origins of replication, are recognized and bound by the origin recognition complex, followed by DNA unwinding.

Genes annotated directly (17):
- Ccne2 (cyclin E2): acts upstream of or within, IMP PMID:12941272 | involved in, IEA
- Pola1 (polymerase (DNA directed), alpha 1): involved in, IDA PMID:10523676; ISS; ISO
- Mcm3 (minichromosome maintenance complex component 3): involved in, IEA
- Mcm6 (minichromosome maintenance complex component 6): involved in, IEA
- Mcm4 (minichromosome maintenance complex component 4): involved in, IEA
- Pola2 (polymerase (DNA directed), alpha 2): involved in, IDA PMID:10523676; IBA; IEA; ISO
- Rny3 (RNA, Y3 small cytoplasmic (associated with Ro protein)): acts upstream of or within, IMP PMID:19657016
- Mcm2 (minichromosome maintenance complex component 2): acts upstream of or within, TAS PMID:11568184 | involved in, IEA; ISO
- Ccne1 (cyclin E1): acts upstream of or within, IMP PMID:12941272 | involved in, IEA
- Orc6 (origin recognition complex, subunit 6): involved in, IBA; ISO
- Gins3 (GINS complex subunit 3): involved in, IBA
- Prim1 (DNA primase, p49 subunit): involved in, IDA PMID:10523676; IEA; ISO
- Donson (downstream neighbor of SON): acts upstream of or within, IMP PMID:37590370
- Prim2 (DNA primase, p58 subunit): involved in, IDA PMID:10523676; IBA; IEA; ISO
- Topbp1 (topoisomerase (DNA) II binding protein 1): involved in, IBA
- Mcm10 (minichromosome maintenance 10 replication initiation factor): involved in, IEA; IBA; ISO
- Noc3l (NOC3 like DNA replication regulator): involved in, IBA

Genes annotated directly: involved in, IEA; IBA (4):
- Cdc45 (cell division cycle 45)
- Cdc6 (cell division cycle 6)
- Mcm5 (minichromosome maintenance complex component 5)
- Mcm7 (minichromosome maintenance complex component 7)

Genes annotated directly: involved in, IBA; IEA; ISO (5):
- Orc1 (origin recognition complex, subunit 1)
- Orc5 (origin recognition complex, subunit 5)
- Orc3 (origin recognition complex, subunit 3)
- Orc2 (origin recognition complex, subunit 2)
- Orc4 (origin recognition complex, subunit 4)

Complexes and other annotated entities (1):
- DNA polymerase alpha:primase complex: involved in, IDA PMID:10523676

Further genes annotated to more specific terms (1):
Cdt1

Identifier: GO:0006270
Synonyms: DNA-dependent DNA replication initiation
Parent terms: is a DNA metabolic process; part of DNA-templated DNA replication
Child terms with annotated genes: cell cycle DNA replication initiation (6)
